Organism: Homo sapiens
Source: Harmonizome dataset DISEASES Text-mining Gene-Disease Association Evidence Scores
Set type: disease
Association: gene-disease associations from automated text-mining of biomedical literature
Measurement: association by text-mining

Genes (13):
- KIF1C (kinesin family member 1C)
- DLD (dihydrolipoamide dehydrogenase)
- ACOT13 (acyl-CoA thioesterase 13)
- PPP1R14A (protein phosphatase 1 regulatory inhibitor subunit 14A)
- OR10K1 (olfactory receptor family 10 subfamily K member 1)
- EEF1A1 (eukaryotic translation elongation factor 1 alpha 1)
- PRDX1 (peroxiredoxin 1)
- TKT (transketolase)
- LIG3 (DNA ligase 3)
- CARD17P (caspase recruitment domain family member 17, pseudogene)
- GAPDH (glyceraldehyde-3-phosphate dehydrogenase)
- ADA (adenosine deaminase)
- HSPD1 (heat shock protein family D (Hsp60) member 1)

Gene set: cutaneous anthrax
An anthrax disease that results_in infection located_in skin, has_material_basis_in Bacillus anthracis, which is transmitted_by contact with infected animals or animal products. The infection has_symptom skin lesion that eventually forms an ulcer with a black center. (Human Disease Ontology, DOID_7426)
